microRNA set: receptor complex (GO:0043235)
Species: Mus musculus
Database: miEAA, GO Annotations indirect mature

microRNAs (276):
mmu-let-7b-5p, mmu-let-7e-5p, mmu-miR-106a-5p, mmu-miR-10a-5p, mmu-miR-10b-5p, mmu-miR-1187, mmu-miR-1192, mmu-miR-1195, mmu-miR-1198-5p, mmu-miR-1199-5p, mmu-miR-122-5p, mmu-miR-124-3p, mmu-miR-124-5p, mmu-miR-128-3p, mmu-miR-129-1-3p, mmu-miR-129-2-3p, mmu-miR-129-5p, mmu-miR-1298-5p, mmu-miR-1306-5p, mmu-miR-130a-3p, mmu-miR-133a-3p, mmu-miR-135a-5p, mmu-miR-136-5p, mmu-miR-139-5p, mmu-miR-140-5p,
mmu-miR-142a-3p, mmu-miR-144-3p, mmu-miR-145a-5p, mmu-miR-146a-3p, mmu-miR-146a-5p, mmu-miR-146b-5p, mmu-miR-148a-3p, mmu-miR-148b-3p, mmu-miR-149-5p, mmu-miR-151-5p, mmu-miR-152-3p, mmu-miR-153-3p, mmu-miR-155-5p, mmu-miR-15a-5p, mmu-miR-16-5p, mmu-miR-17-5p, mmu-miR-181a-5p, mmu-miR-182-5p, mmu-miR-184-3p, mmu-miR-1843a-5p, mmu-miR-185-5p, mmu-miR-186-5p, mmu-miR-1894-5p, mmu-miR-1896, mmu-miR-1903,
mmu-miR-1930-5p, mmu-miR-1933-5p, mmu-miR-1934-5p, mmu-miR-193b-3p, mmu-miR-1941-5p, mmu-miR-1949, mmu-miR-1953, mmu-miR-1955-3p, mmu-miR-1958, mmu-miR-1960, mmu-miR-1967, mmu-miR-1969, mmu-miR-196a-5p, mmu-miR-196b-5p, mmu-miR-199a-5p, mmu-miR-19b-3p, mmu-miR-1a-3p, mmu-miR-1b-5p, mmu-miR-200a-3p, mmu-miR-200b-3p, mmu-miR-200c-3p, mmu-miR-201-5p, mmu-miR-203-3p, mmu-miR-204-5p, mmu-miR-205-5p,
mmu-miR-206-3p, mmu-miR-207, mmu-miR-208a-5p, mmu-miR-20a-5p, mmu-miR-210-3p, mmu-miR-212-5p, mmu-miR-218-5p, mmu-miR-219a-5p, mmu-miR-21a-5p, mmu-miR-22-3p, mmu-miR-221-3p, mmu-miR-222-3p, mmu-miR-223-3p, mmu-miR-23b-3p, mmu-miR-23b-5p, mmu-miR-24-3p, mmu-miR-25-3p, mmu-miR-26a-5p, mmu-miR-27a-3p, mmu-miR-27b-3p, mmu-miR-28a-5p, mmu-miR-296-3p, mmu-miR-296-5p, mmu-miR-297a-5p, mmu-miR-297b-3p,
mmu-miR-297b-5p, mmu-miR-297c-5p, mmu-miR-298-5p, mmu-miR-29a-3p, mmu-miR-29b-1-5p, mmu-miR-29b-3p, mmu-miR-301b-3p, mmu-miR-3064-5p, mmu-miR-3067-5p, mmu-miR-3069-3p, mmu-miR-3085-3p, mmu-miR-3087-3p, mmu-miR-3088-3p, mmu-miR-3089-5p, mmu-miR-3090-3p, mmu-miR-3095-3p, mmu-miR-3095-5p, mmu-miR-3097-3p, mmu-miR-3097-5p, mmu-miR-30a-5p, mmu-miR-30c-5p, mmu-miR-30e-5p, mmu-miR-3102-3p, mmu-miR-3110-5p, mmu-miR-3112-5p,
mmu-miR-32-5p, mmu-miR-323-3p, mmu-miR-324-3p, mmu-miR-327, mmu-miR-329-3p, mmu-miR-335-5p, mmu-miR-337-3p, mmu-miR-338-3p, mmu-miR-338-5p, mmu-miR-339-5p, mmu-miR-340-5p, mmu-miR-342-3p, mmu-miR-343, mmu-miR-344d-3p, mmu-miR-344e-3p, mmu-miR-344f-5p, mmu-miR-345-3p, mmu-miR-3470a, mmu-miR-3470b, mmu-miR-3471, mmu-miR-3473a, mmu-miR-3473c, mmu-miR-34a-3p, mmu-miR-34a-5p, mmu-miR-34b-5p,
mmu-miR-34c-5p, mmu-miR-362-3p, mmu-miR-362-5p, mmu-miR-363-3p, mmu-miR-365-3p, mmu-miR-367-3p, mmu-miR-369-3p, mmu-miR-370-3p, mmu-miR-374b-5p, mmu-miR-374c-5p, mmu-miR-377-3p, mmu-miR-378a-3p, mmu-miR-380-3p, mmu-miR-381-3p, mmu-miR-409-3p, mmu-miR-409-5p, mmu-miR-410-3p, mmu-miR-425-5p, mmu-miR-429-3p, mmu-miR-431-5p, mmu-miR-433-3p, mmu-miR-448-3p, mmu-miR-450b-3p, mmu-miR-455-3p, mmu-miR-466a-3p,
mmu-miR-466a-5p, mmu-miR-466b-3p, mmu-miR-466c-3p, mmu-miR-466d-3p, mmu-miR-466d-5p, mmu-miR-466e-3p, mmu-miR-466e-5p, mmu-miR-466f-3p, mmu-miR-466h-3p, mmu-miR-466h-5p, mmu-miR-466i-3p, mmu-miR-466i-5p, mmu-miR-466j, mmu-miR-466k, mmu-miR-466l-3p, mmu-miR-466l-5p, mmu-miR-466m-3p, mmu-miR-466m-5p, mmu-miR-466n-3p, mmu-miR-466n-5p, mmu-miR-466o-3p, mmu-miR-466p-3p, mmu-miR-466p-5p, mmu-miR-466q, mmu-miR-467f,
mmu-miR-467g, mmu-miR-471-3p, mmu-miR-490-5p, mmu-miR-494-3p, mmu-miR-495-3p, mmu-miR-499-5p, mmu-miR-503-5p, mmu-miR-5098, mmu-miR-5099, mmu-miR-5101, mmu-miR-5107-5p, mmu-miR-511-3p, mmu-miR-511-5p, mmu-miR-5124a, mmu-miR-5125, mmu-miR-5129-5p, mmu-miR-539-3p, mmu-miR-539-5p, mmu-miR-541-5p, mmu-miR-542-3p, mmu-miR-546, mmu-miR-5627-5p, mmu-miR-590-3p, mmu-miR-654-3p, mmu-miR-664-3p,
mmu-miR-669a-5p, mmu-miR-669b-5p, mmu-miR-669c-3p, mmu-miR-669e-5p, mmu-miR-669f-3p, mmu-miR-669f-5p, mmu-miR-669i, mmu-miR-669j, mmu-miR-669l-5p, mmu-miR-669m-3p, mmu-miR-669m-5p, mmu-miR-669p-5p, mmu-miR-673-5p, mmu-miR-675-3p, mmu-miR-677-5p, mmu-miR-690, mmu-miR-6902-3p, mmu-miR-692, mmu-miR-694, mmu-miR-7008-3p, mmu-miR-7017-5p, mmu-miR-7026-3p, mmu-miR-703, mmu-miR-706, mmu-miR-708-5p,
mmu-miR-709, mmu-miR-712-5p, mmu-miR-713, mmu-miR-714, mmu-miR-717, mmu-miR-741-3p, mmu-miR-743a-3p, mmu-miR-743b-3p, mmu-miR-758-3p, mmu-miR-760-3p, mmu-miR-770-3p, mmu-miR-7a-5p, mmu-miR-7b-5p, mmu-miR-804, mmu-miR-871-5p, mmu-miR-875-3p, mmu-miR-876-3p, mmu-miR-877-5p, mmu-miR-882, mmu-miR-9-5p, mmu-miR-92a-2-5p, mmu-miR-92a-3p, mmu-miR-92b-3p, mmu-miR-93-5p, mmu-miR-96-3p,
mmu-miR-98-5p
